Disease: oropharynx cancer
Species: Mus musculus
Database: Alliance of Genome Resources disease annotations
Description: A pharynx cancer that is located in the oropharynx.
Identifier: DOID:8557
Synonyms: cancer of oropharnyx; cancer of the oropharynx; malignant neoplasm of oropharynx; malignant oropharyngeal tumor; malignant tumor of oropharynx; malignant tumour of mesopharynx
Parent terms: is a pharynx cancer; is a Oropharyngeal Neoplasms
Child terms with annotated genes: tonsil cancer (12)
Evidence codes: IEA electronic annotation

Associated genes (2):
- Mir155 (microRNA 155): implicated via orthology, IEA based on MIR155 (Hsa)
- Ern1 (endoplasmic reticulum to nucleus signalling 1): marker via orthology, IEA based on ERN1 (Hsa)

Further genes annotated to more specific terms (11):
Atr Fgfr3 Kdm6a Kmt2c Mtus1 Ntrk3 Slc3a2 Slc7a5 Trp53 Uchl1 Xrn2
